Organism: Homo sapiens
Source: Harmonizome dataset DGIdb Drug Targets 2026
Set type: drug
Association: protein-drug associations by data aggregation and curation
Measurement: association by data aggregation

Genes (12):
HDAC7 HDAC5 HDAC4 HDAC9 HDAC8 HDAC2 HDAC11 HDAC3 HDAC10 HDAC1 HDAC6 CFTR

Gene list: SCRIPTAID
Link: https://dgidb.org/results?searchType=drug&searchTerms=SCRIPTAID
